Organism: Drosophila melanogaster
Source: FlyEnrichr library GO Biological Process GeneRIF
Set type: genes linked to the term through PubMed papers that mention both

Genes (22):
- sli (slit)
- tau (tau)
- hh (hedgehog)
- Ptp69D (Protein tyrosine phosphatase 69D)
- smo (smoothened)
- cno (canoe)
- Cul3 (Cullin 3)
- par-1 (par-1)
- Acam (Androcam)
- ft (fat)
- Rab11 (Rab11)
- Schip1 (Schwannomin interacting protein 1)
- vam (vacuolar medulla)
- tor (torso)
- pon (partner of numb)
- hpo (hippo)
- Tao (Tao)
- gcl (germ cell-less)
- Rap1 (Rap1 GTPase)
- gish (gilgamesh)
- robo3 (roundabout 3)
- numb (numb)

Set: regulation of protein localization to membrane (GO:1905475)
